Set: MP_CRANIOFACIAL_ASYMMETRY
Species: Mus musculus
Database: MSigDB 2026.2.Mm, Mammalian Phenotype Ontology
Description: head or facial features that lack mirrored identity on either side of the median plane
Exact source: MP:0008863

Members (7):
Gata3, Foxi3, Arb2a, Chd7, Zic3, B3glct, Fgfr1
